regulation of postsynaptic membrane potential
Danio rerio, Gene Ontology annotations

Any process that modulates the potential difference across a post-synaptic membrane.

Identifier: GO:0060078
Synonyms: regulation of post-synaptic membrane potential
Parent terms: is a regulation of membrane potential
Child terms with annotated genes: excitatory postsynaptic potential (32); inhibitory postsynaptic potential (4)
Aspect: biological process
Evidence codes: IEA electronic annotation

Genes annotated directly: involved in, IEA (41):
chrna2b, chrna3, grik4, gabrg1, gabra6a, grik5, chrnb5a, grik6, grid1b, gabra6b, grik1a, grik2, grm1b, chrna1, chrnb5b, gabra1, chrna8, chrng, chrna11, grin3bb, chrna9b, grin3ba, gabra2a, grik1b, grik3,
gabra5, gria2a, chrne, chrnb1l, grid1a, si:ch211-264f5.8, chrnb2, chrna10b, chrna10a, chrnb4, gria3b, grm1a, chrna9a, chrna4a, grid2, si:ch211-251b21.1

Further genes annotated to more specific terms (18):
p2rx3b glra4a glra3 glrba insyn1 grin2ca p2rx4a insyn2ab p2rx3a insyn2aa glra1 grin2aa glra4b pcdh19 npas4a p2rx5 p2rx8 grin2bb
